# regulation of lung blood pressure

Organism: Mus musculus
Source: Gene Ontology annotations
Aspect: biological process
Evidence codes: IEA electronic annotation; IMP mutant phenotype; ISO sequence orthology

The process that modulates the force with which blood travels through the lungs. The process is controlled by a balance of processes that increase pressure and decrease pressure.

Genes annotated directly (3):
- Gch1 (GTP cyclohydrolase 1): acts upstream of or within, IMP PMID:15824199
- Bmpr2 (bone morphogenetic protein receptor type 2): involved in, IMP PMID:18552156; IEA; ISO
- Nampt (nicotinamide phosphoribosyltransferase): involved in, ISO

Further genes annotated to more specific terms (1):
Smad3

Identifier: GO:0014916
Synonyms: regulation of pulmonary blood pressure
Parent terms: is a regulation of blood pressure
Child terms with annotated genes: negative regulation of lung blood pressure (1)
